# slow development

Organism: Caenorhabditis elegans
Source: WormBase phenotype annotations

The developmental progression of an animal, from its formation to its mature structure occurs over a longer time period compared to control.

Genes whose perturbation gives this phenotype (64):
- aap-1 (SH2 domain-containing protein): (allele) WB:WBVar00249743
- abu-14 (Activated in Blocked Unfolded protein response): (allele) WBPaper00045960
- apl-1 (Amyloid-beta-like protein): (allele) WBPaper00040923
- asg-1 (putative ATP synthase subunit g 1, mitochondrial): (RNAi) WBPaper00004811
- atp-3 (Oligomycin sensitivity conferral protein): (RNAi) WBPaper00046814
- C03H5.10 (ncRNA): (RNAi) WBPaper00004811
- clk-1 (NADPH-dependent 3-demethoxyubiquinone 3-hydroxylase, mitochondrial): (allele) WBPaper00036073; (allele) WB:WBVar00144863
- clk-10: (allele) WBPaper00036073
- clk-2 (Telomere length regulation protein clk-2): (RNAi) WBPaper00004951
- clk-4: (allele) WBPaper00036073
- clk-5: (allele) WBPaper00036073
- clk-6: (allele) WBPaper00036073
- clk-7: (allele) WBPaper00036073
- clk-9: (allele) WBPaper00036073
- cls-1 (Protein CLASP-1): (RNAi) WBPaper00004951
- cyc-1 (Cytochrome c domain-containing protein): (RNAi) WBPaper00004811
- daf-2 (Insulin-like receptor subunit beta;Protein kinase domain-containing protein;receptor protein-tyrosine kinase): (allele) WBPaper00046170
- dcap-1 (mRNA-decapping enzyme 1): (allele) WBPaper00050864
- dld-1 (Dihydrolipoyl dehydrogenase, mitochondrial): (RNAi) WBPaper00041750
- eat-16 (RGS domain-containing protein;Regulator of G-protein signaling 7): (allele) WBPaper00035489
- exos-4.1 (Putative exosome complex component RRP41): (RNAi) WBPaper00024877
- F25H2.4 (MPN domain-containing protein): (RNAi) WBPaper00004811
- F36A2.7 (Cytochrome c oxidase subunit 4): (RNAi) WBPaper00004811
- fars-1 (phenylalanine--tRNA ligase): (RNAi) WBPaper00004811
- gale-1 (UDP-glucose 4-epimerase): (allele) WBPaper00045849
- hid-1 (Protein HID1): (allele) WBPaper00045598
- hsp-16.2 (Heat shock protein hsp-16.2;SHSP domain-containing protein): (RNAi) WBPaper00049072
- hsp-4 (Endoplasmic reticulum chaperone BiP homolog;Heat shock 70 kDa protein D): (RNAi) WBPaper00049072
- hsp-6 (Heat shock protein hsp-6): (RNAi) WBPaper00049072
- hsp-60 (Chaperonin homolog Hsp-60, mitochondrial;Heat shock protein 60): (RNAi) WBPaper00035985
- hut-1 (UAA transporter): (allele) WBPaper00032977
- idha-1 (putative isocitrate dehydrogenase): (RNAi) WBPaper00004811
- K07A12.5 (MBD domain-containing protein;Pre-mRNA-splicing factor SLU7;Pre-mRNA-splicing factor SYF2): (RNAi) WBPaper00004811
- let-327: (allele) WBPaper00001474
- let-331: (allele) WBPaper00001474; (allele) WB:WBVar00242162
- let-343: (allele) WBPaper00001474
- let-348: (allele) WBPaper00001474
- let-429: (allele) WBPaper00001474
- let-470: (allele) WBPaper00001474
- let-56: (allele) WB:WBVar00241748
- let-765 (Protein strawberry notch homolog): (RNAi) WBPaper00036029
- mdf-2 (HORMA domain-containing protein;Mitotic spindle assembly checkpoint protein MAD2A): (allele) WB:WBVar00241258
- mlt-10 (Molting protein mlt-10): (allele) WBPaper00036066
- mrpl-15 (Large ribosomal subunit protein uL15m): (RNAi) WBPaper00004811
- ndua-13 (NADH dehydrogenase): (RNAi) WBPaper00004811
- nhr-102 (Nuclear Hormone Receptor family): (allele) WBPaper00050371
- nuo-2 (NADH dehydrogenase): (RNAi) WBPaper00004811; (RNAi) WBPaper00046814
- ocrl-1 (Rho-GAP domain-containing protein): (allele) WBPaper00035489
- pabp-2 (RRM domain-containing protein): (RNAi) WBPaper00004811
- pept-1 (Peptide transporter family 1): (allele) WB:WBVar00249350; (allele) WB:WBVar00249351
- rars-1 (putative arginine--tRNA ligase, cytoplasmic): (allele) WB:WBVar00531931
- rpl-23A.2 (Large ribosomal subunit protein uL23B): (RNAi) WBPaper00004811
- rps-26 (Small ribosomal subunit protein eS26): (RNAi) WBPaper00004811
- rsbp-1 (Abi_C domain-containing protein): (allele) WBPaper00035489
- rsks-1 (Ribosomal protein S6 kinase beta): (allele) WBPaper00029007
- sle-1: (allele) WBPaper00003120
- spg-7 (AFG3-like protein spg-7): (RNAi) WBPaper00035985; (RNAi) WBPaper00046814
- tim-1 (Protein timeless homolog): (allele) WB:WBVar00249724
- tin-44 (putative mitochondrial import inner membrane translocase subunit tin-44): (RNAi) WBPaper00004811
- tin-9.2 (Mitochondrial import inner membrane translocase subunit Tim10B): (RNAi) WBPaper00024877
- tpk-1 (thiamine pyrophosphokinase 1): (allele) WBPaper00036073
- vit-3 (Vitellogenin-3): (RNAi) WBPaper00053407
- vit-4 (Vitellogenin-4): (RNAi) WBPaper00053407
- vit-5 (Vitellogenin-5): (RNAi) WBPaper00053407

Further genes annotated to more specific terms (85):
- ama-1 (DNA-directed RNA polymerase II subunit RPB1)
- aos-1 (SUMO-activating enzyme subunit aos-1)
- btb-6 (BTB domain-containing protein)
- byn-1 (Cell adhesion protein byn-1)
- cacn-1 (Splicing factor Cactin)
- cdc-25.2 (M-phase inducer phosphatase;M-phase inducer phosphatase cdc-25.2)
- cdc-5L (Cell division cycle 5-like protein)
- cdc-73 (Cell division cycle protein 73)
- cdk-2 (Cyclin-dependent kinase 2;cyclin-dependent kinase)
- cdk-9 (putative cyclin-dependent kinase 9)
- ceh-32 (Homeobox protein ceh-32)
- ceh-60 (Homeobox protein ceh-60)
- cpsf-1 (Cleavage/polyadenylation specificity factor A subunit C-terminal domain-containing protein;putative cleavage and polyadenylation specificity factor subunit 1)
- cpsf-2 (putative cleavage and polyadenylation specificity factor subunit 2)
- cpsf-3 (Cleavage and polyadenylation specificity factor subunit 3)
- cye-1 (G1/S-specific cyclin-E)
- cyh-1 (Cyclin-H)
- cyl-1 (Cyclin L homolog cyl-1)
- dap-3 (Small ribosomal subunit protein mS29)
- dhfr-1 (Putative dihydrofolate reductase)
- dlc-1 (Dynein light chain 1, cytoplasmic)
- dnj-22 (J domain-containing protein)
- eat-3 (Dynamin-like GTPase OPA1, mitochondrial)
- eif-2alpha (Eukaryotic translation initiation factor 2 subunit 1)
- eif-2beta (Eukaryotic translation initiation factor 2 subunit 2)
- emb-5 (Suppressor of Ty 6 homolog)
- F33D11.10 (RNA helicase)
- F43D9.8 (ncRNA)
- F58F12.1 (ATP synthase subunit delta, mitochondrial)
- fib-1 (rRNA 2'-O-methyltransferase fibrillarin)
- gad-1 (Gastrulation defective protein 1)
- gsy-1 (Glycogen)
- hmp-2 (Armadillo/beta-catenin-like repeat protein;Beta-catenin-like protein hmp-2)
- imb-3 (Importin N-terminal domain-containing protein)
- inf-1 (Eukaryotic initiation factor 4A)
- ints-11 (Integrator complex subunit 11)
- ints-9 (Beta-Casp domain-containing protein)
- isp-1 (Cytochrome b-c1 complex subunit Rieske, mitochondrial)
- mdt-26 (TFIIS N-terminal domain-containing protein)
- mev-1 (Succinate dehydrogenase cytochrome b560 subunit, mitochondrial)
- mex-5 (Zinc finger protein mex-5)
- mog-3 (Pre-mRNA-splicing factor CWC25 homolog)
- mrpl-18 (Large ribosomal subunit protein uL18m)
- mrpl-9 (Large ribosomal subunit protein bL9m)
- ndub-10 (NADH dehydrogenase)
- nhr-6 (Nuclear hormone receptor family member nhr-6)
- nifk-1 (RRM domain-containing protein)
- nol-58 (Nop domain-containing protein)
- nsun-1 (26S rRNA (cytosine-C(5))-methyltransferase nsun-1)
- nud-1 (Nuclear migration protein nudC)
- pcn-1 (Proliferating cell nuclear antigen)
- pfs-2 (pre-mRNA 3' end processing protein pfs-2)
- phb-1 (Mitochondrial prohibitin complex protein 1)
- phf-5 (PHD finger-like domain-containing protein 5A)
- pole-2 (putative DNA polymerase epsilon subunit 2)
- pole-3 (DNA polymerase epsilon subunit 3)
- pri-1 (DNA primase small subunit)
- prp-19 (Pre-mRNA-processing factor 19)
- prp-31 (U4/U6 small nuclear ribonucleoprotein Prp31)
- prp-38 (Pre-mRNA-splicing factor 38)
- pst-1 (Adenosine 3'-phospho 5'-phosphosulfate transporter 1)
- rba-1 (putative histone-binding protein rba-1)
- repo-1 (Splicing factor 3A subunit 2)
- rnf-113 (putative E3 ubiquitin-protein ligase rnf113)
- rnp-7 (U1 small nuclear ribonucleoprotein 70 kDa)
- rpb-3 (DNA-directed RNA polymerase RpoA/D/Rpb3-type domain-containing protein)
- rpn-5 (PCI domain-containing protein)
- rps-10 (Plectin/eS10 N-terminal domain-containing protein)
- rrsr-1 (Ribosome biogenesis regulatory protein homolog)
- sip-1 (Stress-induced protein 1)
- snr-3 (Sm domain-containing protein;putative small nuclear ribonucleoprotein Sm D1)
- spt-16 (FACT complex subunit spt-16)
- stip-1 (Septin and tuftelin-interacting protein 1 homolog;Tuftelin interacting protein N-terminal domain-containing protein)
- syf-1 (Pre-mRNA-splicing factor SYF1)
- syf-2 (Pre-mRNA-splicing factor syf-2)
- T26A8.4 (C3H1-type domain-containing protein)
- taf-1 (Bromo domain-containing protein;Transcription initiation factor TFIID subunit 1)
- taf-4 (Transcription initiation factor TFIID subunit 4)
- timm-17B.1 (putative mitochondrial import inner membrane translocase subunit tim-17B.1)
- ucr-2.3 (Peptidase M16 N-terminal domain-containing protein)
- vrp-1 (Vitellogenin Regulating Protein)
- W07E6.5 (G_PROTEIN_RECEP_F2_4 domain-containing protein)
- wdr-12 (Ribosome biogenesis protein WDR12 homolog)
- wdr-20 (WD repeat-containing protein 20 homolog;WD_REPEATS_REGION domain-containing protein)
- ZC434.4 (Ribosomal RNA-processing protein 7 homolog)

Identifier: WBPhenotype:0000674
Parent terms: is a general pace of development variant; is a retarded heterochronic variations
Child terms with annotated genes: slow embryonic development (100)
